Factor: WRN (WRN RecQ like helicase)
Species: Homo sapiens
Database: ChIP-Atlas target genes
Method: ChIP-seq peaks within 5 kb of the transcription start site, averaged over public experiments; at most 1,000 genes are listed

Genes ranked by mean peak score (16):
- KRTAP21-2 (keratin associated protein 21-2)
- FRG2C (FSHD region gene 2 family member C)
- SPECC1L (sperm antigen with calponin homology and coiled-coil domains 1 like)
- MTRNR2L2 (MT-RNR2 like 2 (pseudogene))
- MSH3 (mutS homolog 3)
- DHFR (dihydrofolate reductase)
- MTRNR2L1 (MT-RNR2 like 1 (pseudogene))
- RPS29 (ribosomal protein S29)
- DUX4 (double homeobox 4)
- FRG2 (FSHD region gene 2)
- MTRNR2L8 (MT-RNR2 like 8 (pseudogene))
- COL23A1 (collagen type XXIII alpha 1 chain)
- FBN2 (fibrillin 2)
- TFEB (transcription factor EB)
- GTPBP6 (GTP binding protein 6)
- SERPINE1 (serpin family E member 1)
